# negative regulation of leukocyte chemotaxis

Organism: Macaca mulatta
Source: Gene Ontology annotations
Aspect: biological process
Evidence codes: IEA electronic annotation

Any process that stops, prevents, or reduces the frequency, rate, or extent of leukocyte chemotaxis.

Genes annotated directly (1):
- SLIT2 (slit guidance ligand 2): involved in, IEA

Further genes annotated to more specific terms (9):
KLRK1, TNFAIP6, DUSP1, C5AR2, CCN3, PADI2, DPP4, C5, STAP1

Identifier: GO:0002689
Synonyms: down regulation of leukocyte chemotaxis; down-regulation of leukocyte chemotaxis; downregulation of leukocyte chemotaxis; negative regulation of immune cell chemotaxis; negative regulation of leucocyte chemotaxis
Parent terms: is a negative regulation of leukocyte migration; is a regulation of leukocyte chemotaxis; is a negative regulation of chemotaxis
Regulates: negatively regulates leukocyte chemotaxis
Child terms with annotated genes: negative regulation of macrophage chemotaxis (2); negative regulation of granulocyte chemotaxis (4); negative regulation of monocyte chemotaxis (2); negative regulation of lymphocyte chemotaxis (2)
